# ureidoglycolate lyase activity

Organism: Schizosaccharomyces pombe
Source: Gene Ontology annotations
Aspect: molecular function
Evidence codes: IBA biological aspect of ancestor; IEA electronic annotation

Catalysis of the reaction: (S)-ureidoglycolate = glyoxylate + urea.

Genes annotated directly (1):
- dal1 (ureidoglycolate hydrolase): enables, IEA; IBA

Identifier: GO:0050385
Parent terms: is a amidine-lyase activity
